Transcription factor: Rorc (RAR-related orphan receptor gamma) (part 2 of 2)
Species: Mus musculus
Database: UniBind robust binding sites
Method: ChIP-seq peaks with a well-placed motif match, within 1000 bases of a transcription start site; from most of the collection's experiments

Genes with a site, most supported first, continued:
Samsn1, Nrip1, Gm30790, 4930478L05Rik, ENSMUSG00000084746, Mir155, App, Hemk2, Tiam1, Gm49704, Mis18a, Cfap298, ENSMUSG00000116607, Ifnar2, A930006K02Rik, Gm49626, Gm49625, Ifngr2, Son, Gart, Gm49723, Hlcs, Dyrk1a, ENSMUSG00000085329, Prdm15,
Gm21926, Scaf8, Synj2, Tulp4, Ezr, Gm5491, Agpat4, Map3k4, 4732491K20Rik, Sod2, ENSMUSG00000085705, Tbp, Psmb1, Riok2, Gm53028, Gm50433, Zfp52, Zfp948, Zfp945, 6330415G19Rik, Gm7912, Hcfc1r1, Thoc6, Tnfrsf12a, Gm53023,
Mir5125, Hagh, Fahd1, Nme3, Unkl, Tsr3, Gnptg, Ube2i, Wdr90, Mettl26, Capn15, 1700022N22Rik, Rab11fip3, Kifc5b, Phf1, Cuta, Hmga1, Gm49774, Snrpc, Gm49874, ENSMUSG00000087693, Trp53cor1, Rab44, Pi16, ENSMUSG00000117376,
Cmtr1, Btbd9, Gm50240, Tff1, Ubash3a, Wdr4, Gm50103, Akap8l, Wiz, ENSMUSG00000084600, Zfp101, H2-K1, Gm20493, Rnf5, Ppt2, Gm20460, Nelfe, Skic2, Neu1, Snord52, Abhd16a, Ddx39b, H2-Q4, ENSMUSG00000079505, Gtf2h4,
Mdc1, Ppp1r18, ENSMUSG00000087443, Gnl1, Prr3, H2-T13, ENSMUSG00000092457, Rpp21, Trim26, Ppp1r11, Gabbr1, ENSMUSG00000089849, Supt3, Spats1, Hsp90ab1, Lrrc73, Mocs1, Gm20540, Plcl2, Rab5a, Kat2b, Sema6b, Dpp9, Mir7b, A230051N06Rik,
Uhrf1, Ptprs, Safb2, Safb, Lonp1, Mllt1, Khsrp, Rab12, Zbtb14, Gm49902, Ypel5, Galnt14, Fam98a, Crim1, ENSMUSG00000117648, Cebpzos, Cebpz, Ndufaf7, Rmdn2, Gemin6, Thumpd2, ENSMUSG00000117446, Dync2li1, Gm49969, Prkce,
Epas1, Socs5, Ttc7, 4833418N02Rik, ENSMUSG00000117414, Msh2, Msh6, Gm1976, Gm6225, Usp14, Rbbp8, Gm50069, Mapre2, Zfp24, Mocos, Mir6361, Srp19, Reep5, Fam13b, Sil1, Gm50149, Gm41693, Tmco6, Pcdhgc5, Pcdh1,
Spry4, ENSMUSG00000118257, Prelid2, Rbm27, Gm4013, Dcp2, Gm24514, Smim3, Ndst1, Txnl1, Nars1, Nedd4l, ENSMUSG00000114210, Sec11c, Tubb6, Gm45879, 4930503L19Rik, Stard6, Cxxc1, ENSMUSG00000076229, ENSMUSG00000117754, Smad7, St8sia5, ENSMUSG00000073532, Ctdp1,
Gm50209, Rpl21-ps8, Zfp516, Timm21, Mrpl21, Ighmbp2, Ppp6r3, 1810055G02Rik, Gm36608, Ndufv1, Cdk2ap2, Pitpnm1, Clcf1, ENSMUSG00000117873, Pold4, Rce1, Gm54420, Sart1, ENSMUSG00000117959, Mus81, ENSMUSG00000117966, Ap5b1, Sipa1, Syvn1, Prdx5,
Trmt112, Macrod1, Otub1, Ubxn1, Gm50345, Fth1, Syt7, Sdhaf2, Cpsf7, Cd5, A430093F15Rik, Ms4a4c, Ms4a4b, Gm8369, Fam111a, ENSMUSG00000086213, Cep78, C130060C02Rik, C730002L08Rik, Zfand5, 1110059E24Rik, Abhd17b, Smarca2, Jak2, ENSMUSG00000117964,
Ric1, Prkg1, Sgms1os1, Rnls, Ankrd22, Gm50173, Fgfbp3, Btaf1, Tm9sf3, Arhgap19, Avpi1, Gm16541, Hps1, Gm16244, Erlin1, Chuk, Ndufb8, Mrpl43, Twnk, Sfxn3, Ldb1, Nolc1, Fbxl15, ENSMUSG00000092966, Itprip,
Xpnpep1, ENSMUSG00000118369, ENSMUSG00000097636, Pdcd4, ENSMUSG00000110210, Eif3a, Rpp38, Gm23691, Camk1d, Upf2, Prkcq, Rbm17, Gm17490, Vim, Commd3, 4930426L09Rik, Pip4k2a, Otud1, Enkur, Thnsl1, Acbd5, Psd4, Nelfb, Dnlz, ENSMUSG00000086779,
Egfl7, Gm20532, Med22, Rpl7a, Gm23969, Surf2, Surf1, Cacfd1, Gm13393, ENSMUSG00000089597, Cercam, Set, Zdhhc12, Ptpa, Tor1a, Gpr107, D330023K18Rik, Nup214, Bbln, Gm37169, St6galnac6, Tor2a, Hspa5, Traf1, ENSMUSG00000083533,
Cntrl, Mrrf, Rbm18, Rabgap1, Gm13474, Ppp6c, Gm13481, 1700057H21Rik, Tnfaip6, Gm13522, Arl6ip6, Prpf40a, Nr4a2, Wdsub1, Tank, Galnt3, Gm28638, Bbs5, Tlk1, Cdca7, Wipf1, Hnrnpa3, Gm24574, ENSMUSG00000086813, Ift70a1,
4930440I19Rik, Itprid2, Nckap1, Zc3h15, Gm13686, Itgav, ENSMUSG00000081801, Selenoh, Mtch2, Ptpmt1, ENSMUSG00000091037, Arfgap2, Phf21a, Pex16, Cry2, Alkbh3, Ttc17, Gm10801, Prr5l, ENSMUSG00000083306, Caprin1, A930018P22Rik, Arl14ep, Lgr4, Slc12a6,
ENSMUSG00000096764, Scg5, D330050G23Rik, Spred1, Gpr176, Srp14, Bub1b, Ankrd63, Disp2, Rmdn3, Spint1, Chac1, Oip5os1, Mapkbp1, Ell3, Serf2, Eif3j1, ENSMUSG00000104603, B2m, Trim69, ENSMUSG00000081219, Spata5l1, Coxfa4l3, Bloc1s6, Bloc1s6os,
Ctxn2, Secisbp2l, Usp8, Ncaph, Mrps5, Zfp661, Zc3h8, Gm25703, Snrpb, ENSMUSG00000077004, Ddrgk1, Atrn, ENSMUSG00000085566, Tmem230, AU019990, Polr3f, Dzank1, Kiz, Xrn2, Apmap, Abhd12, Fam110a, Id1, Kif3b, E2f1,
Chmp4b, Ggt7, Gss, ENSMUSG00000085010, Procr, Mmp24os1, Ergic3, 6430550D23Rik, Spag4, Sla2, Dsn1, Src, Tti1, Rprd1b, D630003M21Rik, Snhg17, Gm25561, Srsf6, Mybl2, Tox2, Oser1, ENSMUSG00000099632, Dbndd2, Dnttip1, Wfdc3,
Zswim1, Pcif1, Zmynd8, Prex1, Arfgef2, Cse1l, Ddx27, Gm23201, ENSMUSG00000077698, B4galt5, Slc9a8, A530013C23Rik, Gm14321, Nfatc2, Rtf2, LOC118568483, Pmepa1, Pmepa1os, Rab22a, Ppp4r1l-ps, Ctsz, Adrm1, Rtel1, Zgpat, Arfrp1,
Tpd52l2, Uckl1, Prpf6, ENSMUSG00000104092, Lrrcc1, Ca13, Armc1, Hps3, Tbl1xr1, Sec62, ENSMUSG00000097786, Gpr160, Gm2979, Mir7008, Pik3ca, Dnajc19, Atp11b, Acad9, Ccna2, Bltp1, Gm12534, Gm42920, Ankrd50, Pgrmc2, Jade1,
ENSMUSG00000103843, Rab33b, Gm38160, Gm30173, Gm30292, Gm20750, Nhlrc3, Proser1, Supt20, Dclk1, Rnf13, Siah2, 4930593A02Rik, Gpr171, P2ry12, Tiparp, 4931440P22Rik, Mlf1, Mfsd1, ENSMUSG00000102677, Gm35584, Gm42476, Ctso, Trim2, Fbxw7,
Gatb, ENSMUSG00000085527, Mettl25b, Isg20l2, Cct3, Tsacc, Lmna, Mtx1, Efna3, Adam15, Pygo2, Ube2q1, 4632404H12Rik, Atp8b2, Chtop, S100a4, S100a6, Rorc, Gm38411, Tdrkh, ENSMUSG00000097515, Gm42463, Pogz, Psmb4, Pi4kb,
Psmd4, Cdc42se1, Mllt11, Ecm1, Otud7b, H3c14, H4c14, Gm38227, ENSMUSG00000095701, Polr3gl, Pde4dip, Gm43121, Sike1, Dennd2c, Bcas2, Mov10, Inka2, ENSMUSG00000104835, Dram2, Cept1, Or11i1, ENSMUSG00000050179, Ampd2, Psma5, ENSMUSG00000085102,
Tmem167b, Taf13, Dph5, A930005H10Rik, Gm26358, Dbt, Sass6, Trmt13, Slc72a1, Tlcd4, Dnttip2, Pde5a, Larp7, Zgrf1, Neurog2, Sec24b, ENSMUSG00000104579, Lef1, Gm42449, Hadh, Gm22322, Ppa2, Gm43254, ENSMUSG00000105981, Slc39a8,
Gm4861, Dapp1, Gm19708, Adh5, Metap1, Gbp3, Ssx2ip, ENSMUSG00000105797, Rabggtb, ENSMUSG00000065463, Gm24494, Gm43400, Zranb2, ENSMUSG00000105834, 1810013D15Rik, Cth, Depdc1a, Wls, Ubxn2b, Sdcbp, Plekhf2, Rmdn1, Wwp1, Usp45, Pnisr,
ENSMUSG00000083872, ENSMUSG00000087049, Ube2j1, 4933421O10Rik, Tzmp1, Topors, Aqp7, Aqp3, Galt, Atosb, Tesk1, Ccdc107, Rmrp, Grhpr, Exosc3, Ccdc180, Trmo, Nr4a3, Rad23b, Klf4, Inip, ENSMUSG00000073843, Bspry, Cdk5rap2, Plin2,
Dennd4c, Focad, Mir491, Klhl9, Gm26566, Mir31, Gm49891, Gm12610, Plaa, Mysm1, ENSMUSG00000086251, Jak1, Pde4b, Cyb5rl, Mrpl37, Tmem59, Tceanc2, Ldlrad1, Yipf1, Lrp8, Lrp8os3, Coa7, Txndc12, Nrdc, Rnf11,
Efcab14, Mast2, Eif2b3, Dynlt4, Btbd19, Gm22980, Rps8, Gm26330, Snord55, Kif2c, ENSMUSG00000094405, ENSMUSG00000096280, Dmap1, Elovl1, Tmem125, Zfp691, Gm8439, Zfp69, Rlf, Cap1, Macf1, Gm12946, Ago1, Psmb2, Dlgap3,
Zscan20, Ptp4a2, Pum1, Mecr, Ythdf2, Taf12, Snora16a, Snhg12, ENSMUSG00000105911, Trnau1ap, Rcc1, Smpdl3b, Stx12, Gm13033, Crybg2, Zfp593, Paqr7, Syf2, Srrm1, Pnrc2, Lypla2, ENSMUSG00000059291, E2f2, Kdm1a, Cdc42,
ENSMUSG00000101493, Hp1bp3, ENSMUSG00000078519, Mul1, Otud3, Capzb, Ubr4, Rcc2, Necap2, Epha2, Hspb7, Tnfrsf1b, Tnfrsf8, Fbxo6, Ubiad1, Srm, Kif1b, Ctnnbip1, Gm24381, Gm13067, Park7, Tnfrsf9, Gm23405, Klhl21, Gm9768,
Nol9, Tas1r1, Acot7, Kcnab2, Nphp4, Slc35e2, Ssu72, Ccnl2, Acap3, Pusl1, Plekhn1, Noc2l, Samd11, Abcb1b, Gm5106, Gm18830, Kmt2e, Abcb8, Cdk5, Mir671, Rheb, Prkag2, 2900005J15Rik, Lmbr1, ENSMUSG00000097561,
Dnajb6, ENSMUSG00000053121, ENSMUSG00000085099, Cenpa, Agbl5, Cgref1, Preb, Gm10463, ENSMUSG00000107316, Gm50482, Gm43852, Pisd, Depdc5, Ctbp1, Slbp, ENSMUSG00000106834, Nelfa, Cpz, Trmt44, Acox3, Tbc1d14, Gm42507, Wfs1, Crmp1, Cpeb2,
Gm43020, Gm43184, Gm42983, Qdpr, ENSMUSG00000088646, Arap2, 5830416I19Rik, Tbc1d1, C030018K13Rik, Klf3, ENSMUSG00000097640, ENSMUSG00000106205, Gm43627, Lias, Rpl9, Smim14, Gm43552, ENSMUSG00000107195, 1700126H18Rik, Tmem33, Gm40314, Slc30a9, Gnpda2, Tec, Cwh43,
Aasdh, Rest, Cenpc1, Uba6, Utp3, Cxcl10, Septin11, Gm43173, Ccng2, Bmp2k, Gm9484, 5430416N02Rik, ENSMUSG00000098711, ENSMUSG00000098793, Gm42690, Mrps18c, Helq, Gm43511, Gpat3, ENSMUSG00000087611, Klhl8, Nudt9, Gm43545, ENSMUSG00000097877, Thoc2l,
Lrrc8c, 4930428O21Rik, Gfi1, Rpl5, Idua, Chek2, Hscb, Gm42778, Pitpnb, ENSMUSG00000099219, Gm27680, Cryba4, Tfip11, Srrd, Hps4, Sart3, Iscu, Ssh1, Alkbh2, Mmab, Mvk, Tchp, 2210016L21Rik, Pop5, Coq5,
Triap1, Gatc, ENSMUSG00000081282, Bicdl1, Prkab1, Hectd4, Aldh2, Gm42879, Acad12, Arpc3, Camkk2, Gm43684, Kdm2b, A930024E05Rik, Orai1, ENSMUSG00000106555, AI480526, 4932422M17Rik, Vps33a, Gm42651, Zcchc8, Kntc1, Rsrc2, Gm43661, Ogfod2,
ENSMUSG00000085433, Rilpl2, Tmed2, Slc15a4, Gm43474, Chchd2, Kctd7, Sbds, Tyw1, Gtf2i, ENSMUSG00000076320, Rfc2, Ywhag, Vgf, Slc12a9, Epo, Gnb2, ENSMUSG00000090873, Nyap1, Zscan21, Trappc14, 6330418K02Rik, Gpr146, Zfand2a, Gm43195,
Ap5z1, Rnf216, Ccz1, ENSMUSG00000093856, Lmtk2, Trrap, Smurf1, Gtf3a, Mtus2, Gm15721, ENSMUSG00000087647, Katnal1, ENSMUSG00000107271, Gm20488, Gm43152, Medag, ENSMUSG00000106674, 4930500F04Rik, N4bp2l2, Bet1, Casd1, Tmem168, Mdfic, Tes, Gm15473,
Lsm8, Ing3, Fam3c, Ndufa5, Asb15, Hilpda, Irf5, Nrf1, Bpgm, Tmem140, Wdr91, Zc3hav1, Luc7l2, Gm26008, Ndufb2, Gm16272, Ssbp1, Gm38018, Trbd1, Trbj2-1, Trbj2-2, Trbd2, Trbj2-3, Trbj2-4, Trbj2-5,
Trbj2-7, Trbj2-6, Ephb6, Zyx, Gm44141, Zfp212, Gimap8, Gimap1, Gm28053, Ccdc126, Hnrnpa2b1, Cbx3, ENSMUSG00000108145, Hoxa3, Gm28308, Tax1bp1, Gm43966, Creb5, Avl9, Herc6, Mad2l1, Gm25260, Gadd45a, E230016M11Rik, Ptcd3,
Polr1a, Capg, Gm44202, Mogs, Bola3, Dguok, Nagk, Gm33024, ENSMUSG00000081669, Spr, C87436, 1600020E01Rik, Rab43, Isy1, Sec61a1, Gm44430, Nup210, Tmem43, Chchd4, Xpc, Lsm3, Ccdc174, Gm44712, Mrps25, Slc25a26,
Suclg2, Arl6ip5, Shq1, Arl8b, Rpusd3, Sec13, Vgll4, Mkrn2, Fxyd4, ENSMUSG00000118520, Rad52, ENSMUSG00000097831, ENSMUSG00000093409, Atp6v1e1, ENSMUSG00000108096, Tuba8, Usp18, Ptpn6, Eno2, Mlf2, Pianp, Zfp384, Ing4, Gm44597, Lpar5,
ENSMUSG00000106755, Clec2d, 2310001H17Rik, Gm44251, Klrc1, Bcl2l14, Crebl2, Emp1, Spx, Cmas, Etnk1, ENSMUSG00000072677, Sox5os3, Etfrf1, Dnai7, Klhl42, Sinhcaf, ENSMUSG00000085355, Amn1, Leng8, D030047H15Rik, Ppp1r12c, Epn1, ENSMUSG00000110243, Clcn4,
Mir5620, Zscan22, Rps5, Chmp2a, Mzf1, Selenow, Nop53, ENSMUSG00000093249, Gm45508, ENSMUSG00000065893, 9330104G04Rik, Psg16, Opa3, Vasp, Gm44698, Polr1g, Ppp1r37, Relb, Gm44658, Pvr, ENSMUSG00000090075, Zfp180, Plaur, Gm4598, Rps19,
Zfp574, Pou2f2, Zfp526, Dedd2, Erf, Lipe, 4732471J01Rik, Bckdha, Exosc5, Rps16, ENSMUSG00000077711, Mrps12, Sars2, Ech1, Map4k1, Eif3k, Gm44632, Zfp383, Capns1, Gm50483, ENSMUSG00000109467, Zbtb32, Haus5, Gm21982, Lsr,
Fam187b, Hpn, Ccne1, Klk9, Emc10, Garin5a, Rpl13a, Pih1d1, Aldh16a1, Rpl14-ps1, Gys1, Ruvbl2, Bax, Emp3, Nipa2, ENSMUSG00000087178, Gm44718, Mtmr10, Gm45212, Fan1, Tm2d3, Chsy1, ENSMUSG00000109329, ENSMUSG00000108427, Gm44686,
Chd2, Akap13, Gm44835, AU020206, Klhl25, Abhd2, ENSMUSG00000108387, Rlbp1, Polg, ENSMUSG00000108599, Pex11a, Wdr93, Man2a2, Furin, Blm, Crtc3, 2900076A07Rik, Gm10160, Fzd4, Gm44861, Picalm, 2310010J17Rik, Tmem126b, Gm22226, Wnt11,
Uvrag, Gm45185, Gdpd5, Pold3, Gm44571, Rab6a, Mrpl48, P2ry2, Gm45344, Art2a, Anapc15, Xntrpc, Rnf121, Xndc1, Trim30c, Cavin3, Gm45667, Mrpl17, Sbf2, Eif4g2, Btbd10, Psma1, Pik3c2a, ENSMUSG00000108461, Xylt1,
Syt17, Coq7, Gm45236, Thumpd1, Polr3e, ENSMUSG00000053081, Usp31, Plk1, ENSMUSG00000086942, Cacng3, Rbbp6, ENSMUSG00000108452, Kdm8, Cln3, Apobr, Aldoa, Cdipt, Cdiptos, Mvp, ENSMUSG00000108760, Zfp747, Zfp764, Fbxl19, Setd1a, Stx4a,
Bckdk, Fus, Rusf1, Sec23ip, Plekha1, ENSMUSG00000086108, 2310057M21Rik, Fam53b, Ppp2r2d, Mapk1ip1, Bnip3, Cfap46, Bet1l, Gm45785, Ric8a, Pkp3, Polr2l, Nap1l4, Tnfrsf23, Gm14376, Arhgef18, Saxo5, Pnpla6, Map2k7, Gm49320,
Timm44, Irs2, Cars2, Ankrd10, Mir7238, Kbtbd11, Agpat5, Ikbkb, Gsr, Gtf2e2, ENSMUSG00000049476, Vps37a, Cnot7, Cenpu, Ing2, ENSMUSG00000074357, Sap30, ENSMUSG00000110419, Nek1, Hapln4, Cope, Ddx49, Arrdc2, Ccdc124, Map1s,
Use1, Nr2f6, Ano8, Gtpbp3, Hsh2d, Ap1m1, Med26, Tmem38a, Smim7, ENSMUSG00000093276, Hmox1, Slc10a7, Rbmxl1, Mmaa, ENSMUSG00000097174, Usp38, Elmod2, Tecr, Gm18001, Ptger1, Ddx39a, Adgre5, Adgrl1, Samd1, Mri1,
Ier2, Gm50464, ENSMUSG00000003812, Tnpo2, Dhps, Wdr83, Wdr83os, Man2b1, Dnaja2, Tent4b, Adcy7, Snx20, Mt2, Gm45774, Psme3ip1, Rspry1, Adgrg1, Rrad, Gm33023, Fhod1, Slc9a5, Zdhhc1, Atp6v0d1, ENSMUSG00000104168, Ripor1,
Vps4a, Gm16208, Ist1, Atxn1l, Ap1g1, Vac14, Ddx19a, Kars1, Terf2ip, 4933408N05Rik, ENSMUSG00000088428, Necab2, Hsdl1, A330074K22Rik, Mir7687, Gins2, ENSMUSG00000097773, Mthfsd, Banp, Gm27011, Cyba, Snai3, Rnf166, Ctu2, Cdk10,
4732419C18Rik, Gm45866, Tomm20, Gm47741, Tmem123, Gm17571, Cep295, Fbxl12os, Gm48069, Fbxl12, Ubl5, Olfm2, S1pr2, Mrpl4, Cdkn2d, Ldlr, ENSMUSG00000097155, ENSMUSG00000111856, Herpud2, Gm29642, Septin7, Zbtb44, ENSMUSG00000111673, Prdm10, Gm38346,
Chek1, Ccdc15, Robo3, Zfp202, Gm48127, Ubash3b, Sorl1, Cbl, H2ax, ENSMUSG00000105072, Gm48853, Hmbs, Bcl9l, Phldb1, Atp5mg, Ube4a, Cd3g, Cd3d, Sidt2, A830035O19Rik, Pafah1b2, Sik3, Rexo2, Dixdc1, Fdxacb1,
Cfap68, Pou2af1, Gm47828, Gm47957, Nrg4, Pstpip1, Hmg20a, Commd4, Cox5a, Ulk3, Clk3, Ubl7, Pml, Hexa, Pkm, Tle3, ENSMUSG00000074256, ENSMUSG00000111232, Fem1b, Cln6, 2300009A05Rik, Gm16759, Snapc5, Rab11a, Usp3,
Ca12, BC050972, Lactb, Bnip2, Gm28731, Tcf12, Rfx7, Gnb5, ENSMUSG00000111348, Tmod3, Gclc, Slc17a5, Mei4, ENSMUSG00000111839, Gm29164, Ube3d, Cep162, Bcl2a1d, Gm37560, Bcl2a1b, Gm29094, Tmed3, Gm29395, Gm37805, U2surp,
Gm28424, Atr, 1700065D16Rik, C78334, Rasa2, Nmnat3, Copb2, ENSMUSG00000051074, Wdr82, Alas1, Gm33564, Parp3, Tex264, Rassf1, ENSMUSG00000102300, Uba7, Rnf123, Slc26a6, Pfkfb4, Gm38004, Ptpn23, Mlh1, Epm2aip1, Ubp1, Bcl2a1c,
Ccr4, Gpd1l, Tgfbr2, Gm33460, 5830454E08Rik, Zfp445, Lztfl1, Cxcr6, Fyco1, 2010315B03Rik, Psmb7-ps2, Ftsj1, Bcor, Ddx3x, Gm14636, Cul4b, Sash3, Utp14a, Rap2c, Pnck, Arhgap4, Irak1, Mir718, Mir5132, Jpx,
ENSMUSG00000099189, Chmp1b2, Tent5d, Brwd3, 2810403D21Rik, Acsl4, Ammecr1, Kdm5c, Mbtps2, Rps6ka3, Eif1ax, Gm15261
